SIM1 (SIM bHLH transcription factor 1)
Homo sapiens, ChEA3, Enrichr query co-occurrence library

Content: the 300 genes that most often appear with the factor in gene lists submitted for enrichment analysis

Co-occurring genes (297):
PTP4A3, NR2F2, AURKB, OSER1, ESRRG, PITX2, SLC6A2, NCOA3, PAX6, CACNA1A, EBF2, DLEC1, MEIS1, SALL1, EBF1, CADPS2, GFRA1, ONECUT2, TBX3, ISL1, SIX1, ZIC1, GRIK5, IGFBP5, MEIS2,
WNT5A, NR4A2, PAX3, NFIA, CYP1B1, TFAP2A, TBX18, NPRL3, DDR2, ADAMTS5, TFAP2B, FLRT2, ANK1, PDGFRA, PCDH17, PLPPR3, FZD9, EBF3, PCDHB16, CHD6, MSX1, LHX9, MAFB, NFIB, BDNF,
MECOM, CXCL12, CDH6, ROBO2, IRX1, FOXC1, TBX15, LPAR1, SOX6, NR2E1, GDNF, LRIG1, CXCL10, RUNX1, EFNA5, EPHA4, EN1, ZFHX3, SOX9, SLIT2, SFRP1, COL12A1, PCDH7, TINAGL1, SIM2,
ZFHX4, ALX4, EMX2, SGK1, SATB2, NR5A2, PROX1, ERBB4, DKK2, MSX2, ESR1, PRDM1, EGFR, IGFBP3, LHFPL3, LMX1B, GATA3, CPM, NTRK2, CDH19, DACH1, EYA4, TWIST1, PTPRN2, KLF4,
VCAN, FOS, TGFBR3, PXDN, UNC5D, PRRX1, GLI2, HDAC9, NRP1, SFRP2, NRXN3, RSPO3, LHX1, FOXA1, DLK1, GATA6, TRHDE, KIF26B, PAX9, ENPP2, EDNRB, ADAMTS1, CCN2, ALDH1A2, SLIT1,
IRX2, GPC6, MRTFA, SDK1, SLC4A4, FRAS1, SOX5, PCDHGA5, IGF1, NPTX1, KCNMA1, OSR2, SERPINB8, THBS1, PCDH10, LHX8, OPCML, TENM4, ZBTB20, BHLHE40, CASZ1, NRN1, CDH2, LGALS12, ADRA2A,
CDH11, SOX11, HHAT, DLX2, RUNX1T1, CYP26B1, MAF, NTN1, OTX1, EPHA7, SHANK2, FOXG1, ROBO1, SEMA6D, FGFR1, CADM1, SLC8A1, DCC, KIT, EGR2, ALDH1A3, SEMA3A, EDIL3, PCDH8, PRDM16,
FOXP2, MITF, NRXN1, DNER, INSM1, PLXNC1, NOVA1, FOXD1, CELSR1, SLC38A4, SMOC2, NEUROD1, PAX2, CDKN1A, MELTF, ZBTB16, SIX3, NELL2, TNS1, LMX1A, LRP1B, KCNJ2, ZFPM2, SEMA6A, CXCR4,
GAD2, SHOX2, TRAF3, POU3F2, DPP6, PPARGC1A, TBX5, HAND2, RORA, ZIC4, ANK3, RBFOX1, JARID2, PDE1C, EGR1, GREM1, PENK, TAC1, TBX4, NPAS3, THRB, SIX2, HOOK1, HOOK2, ARID5B,
ALX1, NRCAM, EYA1, PTGS2, CPA4, IGF1R, EOMES, SHISA2, NPPC, PAX5, BMP4, NRG1, ONECUT1, PITX1, ELAVL2, PCSK1, GBX2, LHX2, PCDH9, MME, TGFB2, NR2F1, MEST, TNS3, SCIN,
FOXQ1, POU4F1, EPAS1, MKX, ETV1, TRPS1, TNXB, NMNAT2, PLXND1, CSMD1, TCF7L2, PBX1, COL14A1, KCNQ5, DPP4, CCN1, SEMA3C, BMPER, DUSP6, SEMA5A, FAT4, PAPPA, PTPRU, FGFR2, LPP,
GLIS3, PRKCSH, TBX2, TENT5C, NXPH1, SPON1, GUCY1A2, TRPM2, GATA2, NFIX, PGR, ASCL1, ADCYAP1, PLXNA2, GAD1, PROM1, DMRT2, EFNA2, SGPP2, SFMBT2, HOXD10, BARHL2
